# CTBS

Organism: Homo sapiens
Source: miEAA, NPInter mature

microRNAs (6):
hsa-miR-196b-3p hsa-miR-452-3p hsa-miR-4676-3p hsa-miR-495-3p hsa-miR-5688 hsa-miR-892c-3p
